Atp6v0d1
Mus musculus, miEAA, NPInter mature

microRNAs (17):
- mmu-miR-133a-3p
- mmu-miR-133b-3p
- mmu-miR-133c
- mmu-miR-148a-3p
- mmu-miR-181b-5p
- mmu-miR-1960
- mmu-miR-30a-3p
- mmu-miR-30b-3p
- mmu-miR-30c-2-3p
- mmu-miR-30d-5p
- mmu-miR-30e-3p
- mmu-miR-3475-3p
- mmu-miR-381-3p
- mmu-miR-384-3p
- mmu-miR-485-3p
- mmu-miR-704
- mmu-miR-762
